Organism: Homo sapiens
Source: miEAA, NPInter mature

microRNAs (19):
- hsa-miR-489-3p
- hsa-miR-646
- hsa-miR-641
- hsa-miR-922
- hsa-miR-1321
- hsa-miR-617
- hsa-miR-3187-3p
- hsa-miR-155-3p
- hsa-miR-182-3p
- hsa-miR-4317
- hsa-miR-4270
- hsa-miR-345-5p
- hsa-miR-588
- hsa-miR-548s
- hsa-miR-589-3p
- hsa-miR-32-3p
- hsa-miR-4311
- hsa-miR-149-3p
- hsa-miR-642a-5p

microRNA set: ABLIM3
